Phenotype: Neoplasm of the adrenal gland
Species: Homo sapiens
Database: Human Phenotype Ontology gene annotations
Description: A tumor (abnormal growth of tissue) of the adrenal gland.
Identifier: HP:0100631
Synonyms: Adrenal neoplasia
Parent terms: is a Abnormal adrenal morphology; is a Neoplasm of the endocrine system
Child terms with annotated genes: Neoplasm of the adrenal cortex (29); Neoplasm of the adrenal medulla (18)

Genes with this phenotype in their diseases (4):
- ALK (ALK receptor tyrosine kinase): Ganglioneuroma (ORPHA:251992, occasional)
- APC (APC regulator of Wnt signaling pathway): Familial adenomatous polyposis (ORPHA:733, occasional)
- MEN1 (menin 1): Insulinoma (ORPHA:97279, occasional)
- YY1 (YY1 transcription factor): Insulinoma (ORPHA:97279, occasional)

Further genes annotated to more specific terms (42):
CACNA1S, CCND1, CDKN1B, CDKN1C, CDKN2A, CDKN2B, CHEK2, CLCN2, CTNNB1, CYP11B1, CYP11B2, DLST, DNMT3A, EPAS1, FH, GeneID:105259599, IDH1, IDH2, IGF2, KCNE3, KCNQ1, KCNQ1OT1, KIF1B, MAX, MDH2,
MDM2, NF1, PRKAR1A, PTEN, RET, SCN4A, SDHA, SDHAF2, SDHB, SDHC, SDHD, SLC25A11, TERT, TMEM127, TP53, VHL, ZNRF3
